# Platelet activation

Organism: Mus musculus
Source: miEAA, KEGG mature

microRNAs (169):
mmu-miR-376c-3p, mmu-miR-466f, mmu-miR-340-5p, mmu-miR-466n-5p, mmu-miR-466k, mmu-miR-290a-5p, mmu-miR-669m-5p, mmu-miR-709, mmu-miR-466h-5p, mmu-miR-706, mmu-miR-142a-3p, mmu-miR-155-5p, mmu-miR-292a-5p, mmu-miR-1981-5p, mmu-miR-3110-5p, mmu-miR-101a-3p, mmu-miR-29b-3p, mmu-miR-466f-3p, mmu-miR-106b-5p, mmu-miR-3960, mmu-miR-669m-3p, mmu-miR-190a-5p, mmu-miR-125a-5p, mmu-miR-211-5p, mmu-miR-124-3p,
mmu-miR-19b-3p, mmu-miR-466a-5p, mmu-miR-511-3p, mmu-miR-467g, mmu-miR-31-5p, mmu-miR-466p-3p, mmu-miR-344f-3p, mmu-miR-466i-3p, mmu-miR-466o-3p, mmu-miR-34b-5p, mmu-miR-425-5p, mmu-let-7b-5p, mmu-miR-29c-3p, mmu-miR-674-5p, mmu-miR-677-5p, mmu-miR-9-5p, mmu-miR-466j, mmu-miR-3078-5p, mmu-miR-7b-5p, mmu-miR-381-3p, mmu-miR-1971, mmu-miR-509-5p, mmu-miR-3089-5p, mmu-miR-1192, mmu-miR-466a-3p,
mmu-miR-541-5p, mmu-miR-3098-3p, mmu-miR-214-3p, mmu-miR-297a-5p, mmu-miR-669f-3p, mmu-miR-1199-5p, mmu-miR-1894-5p, mmu-miR-181a-5p, mmu-miR-881-3p, mmu-miR-133a-3p, mmu-miR-466e-5p, mmu-miR-126a-3p, mmu-miR-148a-3p, mmu-miR-298-5p, mmu-miR-758-3p, mmu-miR-466e-3p, mmu-miR-741-3p, mmu-miR-1195, mmu-miR-539-3p, mmu-miR-107-3p, mmu-miR-335-3p, mmu-miR-551b-3p, mmu-miR-742-3p, mmu-miR-694, mmu-miR-3090-3p,
mmu-miR-466n-3p, mmu-miR-3093-5p, mmu-miR-207, mmu-miR-187-3p, mmu-miR-3473d, mmu-miR-669g, mmu-miR-3087-3p, mmu-miR-873a-5p, mmu-miR-320-3p, mmu-miR-451a, mmu-miR-669n, mmu-miR-466c-3p, mmu-miR-150-5p, mmu-miR-329-3p, mmu-miR-362-3p, mmu-miR-1198-5p, mmu-miR-200c-3p, mmu-miR-466b-3p, mmu-miR-1b-5p, mmu-miR-15a-5p, mmu-miR-301b-3p, mmu-miR-125b-5p, mmu-miR-200b-3p, mmu-miR-346-5p, mmu-miR-3095-5p,
mmu-miR-26a-5p, mmu-miR-29b-1-5p, mmu-miR-148b-3p, mmu-miR-362-5p, mmu-miR-466p-5p, mmu-miR-223-3p, mmu-miR-466d-5p, mmu-miR-582-5p, mmu-miR-129-5p, mmu-miR-3085-3p, mmu-miR-5125, mmu-miR-5121, mmu-miR-20a-5p, mmu-miR-199a-3p, mmu-miR-3097-3p, mmu-miR-152-3p, mmu-miR-139-5p, mmu-miR-182-5p, mmu-miR-466d-3p, mmu-miR-5127, mmu-miR-495-3p, mmu-miR-467f, mmu-miR-878-5p, mmu-miR-466m-3p, mmu-miR-149-5p,
mmu-miR-466l-3p, mmu-miR-24-3p, mmu-miR-297b-3p, mmu-miR-466i-5p, mmu-miR-466m-5p, mmu-let-7i-5p, mmu-miR-141-3p, mmu-miR-378a-3p, mmu-miR-717, mmu-miR-5113, mmu-miR-34a-5p, mmu-miR-466l-5p, mmu-miR-200a-3p, mmu-miR-669c-5p, mmu-miR-574-5p, mmu-miR-30e-5p, mmu-miR-210-3p, mmu-let-7e-5p, mmu-miR-1906, mmu-miR-5101, mmu-miR-683, mmu-miR-759, mmu-miR-204-5p, mmu-miR-494-3p, mmu-miR-3064-5p,
mmu-miR-3082-5p, mmu-miR-136-5p, mmu-miR-324-3p, mmu-miR-103-3p, mmu-miR-208a-5p, mmu-miR-297c-5p, mmu-miR-1187, mmu-miR-804, mmu-miR-17-5p, mmu-miR-466q, mmu-miR-29a-3p, mmu-miR-5135, mmu-miR-342-5p, mmu-miR-1960, mmu-miR-450b-5p, mmu-miR-669b-5p, mmu-miR-3473c, mmu-miR-743b-5p, mmu-miR-297b-5p
